# PD231144

Organism: Homo sapiens
Source: Probes & Drugs

Targets (4):
- ALDH1A1 (aldehyde dehydrogenase 1 family member A1): biochemical pActivity 4.4
- AMPC: biochemical pActivity 5.6
- MAPT (microtubule associated protein tau): biochemical pActivity 4.9
- RORC (RAR related orphan receptor C): biochemical pActivity 4.6
